Organism: Homo sapiens
Source: Enrichr library GeDiPNet 2023
Set type: genes associated with a disease
Resource: http://gedipnet.bicnirrh.res.in/

Genes (12):
- CEP164 (centrosomal protein 164)
- CEP290 (centrosomal protein 290)
- IFT54 (intraflagellar transport 54)
- INVS (inversin)
- IQCB1 (IQ motif containing B1)
- NPHP1 (nephrocystin 1)
- NPHP3 (nephrocystin 3)
- NPHP4 (nephrocystin 4)
- SDCCAG8 (SHH signaling and ciliogenesis regulator SDCCAG8)
- TTC21B (tetratricopeptide repeat domain 21B)
- TTC21B-AS1 (TTC21B antisense RNA 1)
- WDR19 (WD repeat domain 19)

Gene set: Senior-Loken Syndrome
